Transcription factor: THAP10 (THAP domain containing 10)
Species: Homo sapiens
Database: ChEA3 tissue library, osteoblast
Content: genes co-expressed with the factor in samples of this tissue

Co-expressed genes (300):
MIS18A, GMNN, TEX30, LRR1, HAT1, C9orf40, RUMY2, CACYBP, CENPN, SGO1, UBE2T, C5orf34, OIP5, GPR19, PBK, CENPQ, MND1, CENPS, PPIH, FAM216A, S100A2, CHCHD4, NOL7, DMC1, RFC4,
LSM6, GPN3, POLR3K, ATP23, LIN9, MAD2L2, SUMO2, ZNF492, HDDC3, MZT1, TIPIN, CAMTA1, EPCAM, NUP35, HPF1, TIMM10, MRPL39, ANKRD39, SNRPA1, CFAP45, MNS1, TIMM17B, SFR1, NUDT8, SKA3,
RPL26L1, MRPL20, RUMY3, CENPW, COQ3, APOO, RPA3, PXMP2, BOLA2, CKS2, CGAS, SDHAF3, CENPA, TOMM5, HROB, LYSMD2, MRPL18, MAGOH, TMSB15A, PPCDC, ATRIP, RPP21, TMA16, TMED1, NDUFC2,
HPRT1, HMGB1, SNRPD1, MAGOHB, TPRKB, MAD2L1, CKLF, ZNF738, NDUFA6, SNRPD3, GGH, DSN1, LIPE, TMEM54, TOMM6, CATSPER1, C11orf98, MIX23, CHAC2, CHCHD1, BCCIP, NEK2, CMC1, POLR2I, SURF2,
NT5M, GON7, DNLZ, RP11-195F19.5, EXOSC3, RPF1, GNG5, SPATA33, CWC15, CHCHD5, COX16, RPL39L, H2AZ1, LRRC74BNL, HAUS1, RBX1, DPCD, LYAR, SIVA1, BCL2L12, CAMK4, ANAPC11, PRADC1, ABHD11, EMC3-AS1,
TIMM21, POP7, ESCO2, FUOM, FRG1, ADK, ATP5MC1P4, POLR2G, MRPL47, NDUFB8, GADD45GIP1, EXOSC8, MAIP1, SNRPE, SNRPB2, BTG3, BOLA3, CDKN3, NUP37, CENPM, CFAP20, SDF2L1, CDKN2D, SARNP, TMEM141,
SNRPC, LSM5, TBCA, MRPL1, UXT, ZFAND2B, RANBP1, CMC2, ITGB3BP, SNRNP25, IFT25, TMEM208, SPC25, UQCC4, ATP5PO, GNA15, MEA1, CDC123, ARL3, CALHM6, NEDD8, ODAD4, MRPL27, YEATS4, POLR2J,
POLR1H, KRABD1, CETN3, ZNF593, NSL1, NDUFB6, RAD54B, RPS2P32, NEURL3, SPA17, PSMB1, HMSD, RAD51AP1, CIAO2B, GNGT2, EMC9, MRPS31, GTF2A2, NUDT1, EDF1, SNRPG, MRPL23, CCDC12, NDUFV2, RP9,
MTHFS, BANF1, NDUFB7, AC073135.3, CCDC59, FEN1, EID2B, COA6, PCLAF, NDUFAF2, PLGRKT, BOLA2B, MRPS22, MRPL40, CENPH, PI3, TMEM52, TMSB15B, PSMA7, ZNF695, LSM7, PIMREG, TMEM107, CKS1B, CENPU,
RBMX2, MDP1, METTL18, MRPS28, BUB3, NDUFS6, FDX2, C8orf88, NDUFB10, CDK1, LAGE3, PCMT1, SS18L2, STRA13, MRPL16, COA4, RUMY1, SSBP1, BID, NDUFS5, SPAG1, EAF2, BCL2A1, BLOC1S1, MRPL53,
RXRG, TRIM7, TNNI3, DTYMK, C19orf53, RPP30, MRPL54, BCL7C, PFDN6, NUDT15, LAMTOR5, C1D, SF3B5, NHP2, VRK1, RP11-452G18.2, TXNDC17, HMGB2, SH2D1B, MED30, CENPK, NDUFB4, APOC3, TMEM256, RPL32,
SAC3D1, RGS10, HAUS8, PTTG1, MRPL55, CRADD, NUF2, TTF1, KRT222, MRPL36, RANGRF, LSM3, MRPL51, RBP7, FAU, RPS19BP1, COCH, TMEM18, POLB, NDUFA2, EMC6, MRPL14, FGFBP3, HELLS, NDUFB11
